Organism: Caenorhabditis elegans
Source: WormEnrichr library GO Biological Process GeneRIF
Set type: genes linked to the term through PubMed papers that mention both

Genes (23):
cnb-1, rpm-1, apa-2, unc-41, itsn-1, hipr-1, unc-77, smn-1, sng-1, unc-46, rab-5, unc-57, unc-31, nca-2, dpy-23, ehs-1, syd-9, rabx-5, unc-104, chc-1, wsp-1, dab-1, atg-9

Gene set: synaptic vesicle endocytosis (GO:0048488)
